Transcription factor: Isx (intestine specific homeobox) (part 1 of 5)
Species: Mus musculus
Database: UniBind robust binding sites
Method: ChIP-seq peaks with a well-placed motif match, within 1000 bases of a transcription start site; from most of the collection's experiments

Genes with a site, most supported first (13180):
ENSMUSG00000097797, ENSMUSG00000101223, Fam168b, Tsga10, Mrpl30, ENSMUSG00000101395, Bivm, Gm31812, Ccdc150, Mars2, Kctd18, Ppil3, Nif3l1, Nop58, Rpe, Rpl37a, Wdfy1, Mff, Psmd1, Dtymk, Pign, Clasp1, Tmem177, Insig2, Gm37174,
Ddx18, Zranb3, R3hdm1, Rassf5, Tmcc2, Atp2b4, Platr1, Nav1, Phlda3, Ddx59, Tpr, Odr4, Smg7, Tor1aip2, Cop1, 4930523C07Rik, ENSMUSG00000104111, Gm5049, Pigc, Gm38304, Tmco1, Ndufs2, Ly9, Tagln2, ENSMUSG00000104351,
Dusp23, Fh1, ENSMUSG00000055676, Tmem63a, Srp9, Spata17, Utp25, Akap12, Dcph1, Ppil4, Ginm1, Rab32, Adat2, Pex3, L3mbtl3, Echdc1, ENSMUSG00000110830, Amd1, Cep57l1, Sesn1, ENSMUSG00000111377, Prdm1, Dcbld1, Msl3l2, Slc29a3,
Sgpl1, Eif4ebp2, Fam241b, Dna2, ENSMUSG00000045391, Jmjd1c, Ado, Rhobtb1, Rrp1, Arhgap45, Sbno2, Rps15, Abhd17a, Csnk1g2, Slc39a3, Gm16104, Celf5, Txnrd1, Gm38560, Chst11, Polr3b, ENSMUSG00000097309, ENSMUSG00000112479, Gm19989, Actr6,
Tmpo, Thap2, Zfc3h1, Xpot, Dtx3, Pip4k2c, Dctn2, Ptges3, Baz2a, Dnajc14, Bloc1s1, Limk2, Thoc5, Gas2l1, Xbp1, Dbnl, Purb, Ramp3, Meis1, Spred2, Slc1a4, Commd1, Commd1b, Fancl, Ppp4r3b,
ENSMUSG00000086725, Rtn4, Sptbn1, Asb3, Erlec1, Dock2, Pank3, Rars1, Slu7, Med7, Slc22a4, Zfp672, Rasd1, Rai1, Mir6921, Tmem11, Akap10, Ncor1, Trpv2, Zkscan6, Rpl26, Gm12306, Per1, Med11, Txndc17,
4933427D14Rik, Gm57849, P2rx1, Dph1, Wdr81, Crk, Timm22, Abr, Mir423, Flot2, Tlcd1, 5730455P16Rik, ENSMUSG00000098641, ENSMUSG00000104896, Mrps23, Utp18, Mbtd1, Nme1, Nme1-nme2, Chad, Tac4, Nxph3, Cdk5rap3, D030028A08Rik, Scrn2,
Pcgf2, Msl1, Klhl11, Vps25, Becn1, Rpl27, Dhx8, Dusp3, Cfap97d1, Kif18b, Mettl2, Cyb561, Gm9910, Fam20a, Cog1, Rpl38, Nat9, Slc38a12, ENSMUSG00000085072, H3f3b, ENSMUSG00000054418, Tnrc6c, Rnf213, Cenpx, Wdr45b,
Asxl2, 1110002L01Rik, Ncoa1, Ldah, Gm49326, 5730507C01Rik, Gm48398, ENSMUSG00000069755, 3110053B16Rik, Eipr1, Dus4l, Cog5, Dock4, Zfp277, Eapp, Fbxo33, Mis18bp1, Gm46355, ENSMUSG00000113707, Six4, Ppp2r5e, Tmem229b, Plekhh1, Vti1b, Srsf5,
ENSMUSG00000112880, Ptgr2, Fam161b, Coq6, Abcd4, Ltbp2, Tmed10, Gm47819, Gpatch2l, ENSMUSG00000091942, Dio2, Gm26512, Tshr, Cep128, Efcab11, Tdp1, Golga5, Itpk1, Pacs2, Akr1e1, ENSMUSG00000094772, Zmynd11, Lgals8, H4c11, Zfp184,
Gm11280, ENSMUSG00000113440, H1f2, Ripor2, Nqo2, Ripk1, Serpinb6a, ENSMUSG00000100760, Snrnp48, Pak1ip1, A730081D07Rik, 4833439L19Rik, Nsd1, B4galt7, Kif27, Tut7, ENSMUSG00000114354, Cdc14b, 1810034E14Rik, Gm28557, Gm17039, Gm28044, Zfp953, Zfp456, Gm28041,
Zfp729b, Zfp729a, ENSMUSG00000114923, Nsun2, Lpcat1, Cast, Gpr150, Polr3g, Mblac2, Wdr41, Gcnt4, Btf3, Gm9828, Fcho2, Tnpo1, Gtf2h2, Ccnb1, Pde4d, Polr3a, Ppif, Appl1, Hesx1, Pbrm1, Ncoa4, Tmem273,
ENSMUSG00000115523, Ghitm, Gm49364, Gmfb, Gm49150, Zfp219, Gm49086, Gm49256, Chd8, Oxa1l, Slc7a7, Mrpl52, Cmtm5, Ngdn, Thtpa, Ift88, Shisa2, Nup58, Mipep, Mipepos, Dleu2, Ccdc25, Trim35, 1700001G11Rik, R3hcc1,
Tsc22d1, Serp2, Uchl3, Ndfip2, Gpr180, Ggact, 4930594M22Rik, Spef2, Amacr, Ank, Oxr1, Taf2, Cyrib, Slc45a4, ENSMUSG00000100880, ENSMUSG00000099034, Top1mt, Ccdc166, Plec, Exosc4, Sharpin, Maf1, Cpsf1, Ndufa6, Nfam1,
Samm50, Hdac10, Chkb, Gm44502, Mir7648, Gxylt1, Kansl2, Ccnt1, Spmip11, Prkag1, 4930578M01Rik, Dnajc22, Cox14, Letmd1, ENSMUSG00000097827, Bin2, Cela1, Fignl2, Gm49499, Aaas, Gm36246, Nfe2, Gpr84, ENSMUSG00000087168, Parn,
Marf1, Mir484, Gm18334, Dnm1l, Sdf2l1, Ube2l3, Med15, Eif4g1, Map3k13, 1300002E11Rik, Rfc4, ENSMUSG00000116733, Opa1, Lsg1, Pigz, Gm49731, Ncbp2, Senp5, Nrros, Rubcn, Hcls1, Cox17, ENSMUSG00000095464, Qtrt2, Zbtb11,
ENSMUSG00000102101, Rwdd2b, Mir6367, Cryzl1, Itsn1, Atp5po, ENSMUSG00000087190, Hlcs, Gm21926, Arid1b, Tmem242, Synj2, Rsph3b, Gm49719, Rsph3a, Gm1604a, Prkn, Pacrg, Zfp229, ENSMUSG00000098164, Zfp598, Wdr90, Pigq, Pgap6, ENSMUSG00000118107,
Kifc5b, Ggnbp1, Bak1, BC004004, Pi16, Slc37a1, Rgl2, Hsd17b8, ENSMUSG00000092368, Trim26, Runx2, ENSMUSG00000073394, Gm17080, Vegfa, Mrps18a, Abcc10, Pex6, Gm20517, Bysl, Med20, Plin3, Micos13, C3, Fbxl17, Myl12b,
Myl12a, Gm49909, Nlrc4, Fam98a, Cdc42ep3, Gm17315, Rmdn2, Mettl4, 2700099C18Rik, Crem, Svil, Epc1, Mir1893, Gm28529, Ccny, Esco1, Snrpd1, Cabyr, Gm10548, Srp19, Ctnna1, Nrg2, Hars1, Hars2, Sncaip,
Phax, Aldh7a1, Fech, Nedd4l, Cxxc1, Ier3ip1, ENSMUSG00000117732, Slc66a2, Nfatc1, 4930445N18Rik, Timm21, Fbxo15, Kmt5b, Tbc1d10c, Ppp1ca, Gm50251, ENSMUSG00000117718, Dpp3, Efemp2, Syvn1, Men1, Otub1, Wdr74, Tmem179b, Polr2g,
Uqcc3, Asrgl1, Dagla, Lrrc10b, Dtx4, Gm50348, D030056L22Rik, 2410080I02Rik, Smc5, ENSMUSG00000117720, Glis3, Plpp6, Spata6l, Ermp1, Minpp1, Gm54639, Lipa, Hhex, Tctn3, Entpd1, Mms19, Ubtd1, Kazald1, Fbxw4, Nfkb2,
Nt5c2, Mxi1, Nanos1, Dennd10, Nmt2, Prpf18, Mcm10, Camk1d, Rbm17, Ankrd16, Enkur, Thnsl1, Acbd5, Dph7, Man1b1, Dnlz, ENSMUSG00000086779, Card9, Agpat2, Gm25541, Gle1, Lrrc8a, ENSMUSG00000100747, Tor1b, Uck1,
Swi5, Ptgs1, Zeb2, Zeb2os, ENSMUSG00000098367, ENSMUSG00000099117, Phospho2, Cfap210, Sp3os, Rbm45, Med19, Tmx2, Gm28635, Slc39a13, Acp2, ENSMUSG00000086206, ENSMUSG00000087018, Ttc17, 2810002D19Rik, Traf6, Abtb2, Lin7c, Spred1, Gchfr, Vps18,
Exd1, Stard9, Mfap1b, Cep152, Morrbid, Itpa, Ap5s1, Cds2, Mcm8, Trmt6, Jag1, Cfap61, Apmap, E130215H24Rik, Fam110a, Foxs1, Nfs1, Romo1, ENSMUSG00000053353, Fitm2, Ttpal, Ada, Stk4, Sys1, Pigt,
Ddx27, Gm25878, Rnf114, Nfatc2, Rae1, Gnas, Ppp1r3d, Fam217b, Arfgap1, Ppdpf, Fndc11, Gmeb2, Uckl1, Snx16, Gyg1, Atp11b, Acad9, Intu, Jade1, Nhlrc3, Proser1, Supt20, Spart, Gfm1, Ift80,
Smc4, Golim4, Gm37256, Rapgef2, 6430573P05Rik, Gatb, ENSMUSG00000085527, Mrpl24, Msto1, Ash1l, Dap3, Efna1, Zbtb7b, Il6ra, Gm42809, Rab13, Dennd4b, S100a6, Gabpb2, Gm16740, Arnt, Mrps21, Sf3b4, ENSMUSG00000097299, ENSMUSG00000097539,
ENSMUSG00000087610, Rsbn1, Lrig2, ENSMUSG00000105659, Atp5pb, Lrif1, Cd53, ENSMUSG00000088185, Gm43435, Prpf38b, Eeig2, Rtca, Dbt, Pitx2, Rpl34, Gm42997, Dapp1, Kyat3, Rpf1, Prkacb, Lyn, Nsmaf, Rab2a, Chd7, Otud6b,
Pip4p2, Ufl1, Mdn1, ENSMUSG00000081592, Rars2, Orc3, Mob3b, Nfx1, Pigo, Stoml2, Gne, Grhpr, Dcaf10, Coro2a, Tmem245, Slc31a2, Prpf4, Cdc26, Rraga, Pgm1, Slc35d1, Zfyve9, Stil, Atpaf1, Nasp,
ENSMUSG00000086417, Kif2c, Nfyc, Zfp69, Yrdc, 1110065P20Rik, Trappc3, Zbtb8os, Gm12967, ENSMUSG00000099322, Gm23845, Gm28872, Ptafr, Rpa2, Gpatch3, Rps6ka1, Zfp593, Pafah2, Gm13074, Tmem82, Dhrs3, Miip, Fv1, Mad2l2, Fbxo6,
Ubiad1, Eno1, Park7, Dnajc11, Plekhg5, Dffb, Cep104, Fndc10, Mrpl20, Ints11, Cptp, Sdf4, B3galt6, Noc2l, Gm29254, Ptpn12, Srpk2, Prkag2, 2900005J15Rik, Ctbp1, Slc75a1, Sh3tc1, Tbc1d1, Gm43837, Tlr6,
ENSMUSG00000106768, Cep135, Rest, Cxcl2, Sdad1, Gm43545, Atp5me, ENSMUSG00000118523, Zfp605, Ankle2, ENSMUSG00000104970, Ep400, Gm15559, 2900026A02Rik, Dynll1, ENSMUSG00000086368, Bicdl1, Prkab1, Suds3, Rnft2, Rbm19, Ptpn11, Acad12, Rnf34, Cdk2ap1,
Dhx37, Gm43752, Asl, Rabgef1, Rfc2, Ywhag, Polr2j, Fis1, Srrt, Zkscan1, Trappc14, Gpr146, Psmg3, Gna12, Foxk1, Actb, Zdhhc4, ENSMUSG00000089889, Eif2ak1, Atp5mf, D5Ertd605e, Alox5ap, ENSMUSG00000106674, ENSMUSG00000097321, Rfc3,
Mios, Gcc1, Ahcyl2, Slc37a3, Mrps33, Zfp212, Malsu1, Mad2l1, Il12rb2, Rpia, Rmnd5a, 0610030E20Rik, Suclg1, 2310069B03Rik, ENSMUSG00000079511, Ccdc142, Mthfd2, Gm43890, Spr, Cct7, Pradc1, Gmcl1, Kbtbd8, ENSMUSG00000085413, Mitf,
Shq1, Arl8b, Setd5, Jagn1, Tamm41, Ift122, ENSMUSG00000108096, Apobec1, Slc2a3, Necap1, Clec4d, Parp11, Rhno1, 2310001H17Rik, Gm47861, Ddx47, Ndufa3, Zfp444, Meis3, C5ar2, Ppp5c, ENSMUSG00000108807, Mypop, Fbxo46, Eml2,
Mir330, Gm44659, Zfp61, Rps19, Arhgef1, Bckdha, Exosc5, B9d2, Tgfb1, Itpkc, Coq8b, Psmc4, Psmd8, Kcnk6, Zfp420, Zfp27, Zfp74, ENSMUSG00000063623, Zfp568, Gm26920, Zfp566, Hpn, Faap24, Zfp141, Zfp715,
Cd33, Nr1h2, Fuz, Rpl13a, Gys1, Ruvbl2, Nucb1, Plekha4, Ppp1r15a, Odad1, Klf13, Polg, ENSMUSG00000108599, Ngrn, Ramac, Efl1, Saxo2, ENSMUSG00000085080, Tlnrd1, Abhd17c, ENSMUSG00000097016, Pak1, Emsy, Map6, Pold3,
Ucp2, Anapc15, ENSMUSG00000052749, Eif3f, Ipo7, Gm45355, Psma1, 1110004F10Rik, ENSMUSG00000087621, Gm44777, Ccp110, Vps35l, Xpo6, Ino80e, Hirip3, Cdipt, Cdiptos, Itgal, Fus, Abraxas2, Edrf1, Phrf1, Slc25a22, Syt8, Mrpl23,
Fadd, Tpcn2, Gm44776, Map2k7, Gm49320, Shcbp1, Mcf2l, Cdc16, 1810012K16Rik, Ash2l, Rnf170, Hook3, Gm45692, Thap1, Dlc1, Mfap3l, ENSMUSG00000109930, Clcn3, ENSMUSG00000045746, Ints10, Zfp866, Atp13a1, Ndufa13, Tssk6, Homer3,
Kxd1, Fkbp8, Lsm4, Rpl18a, Rab8a, Gm16091, Fam32a, Ap1m1, Prmt9, Otud4, Smarca5, Ddx39a, Trmt1, Gadd45gip1, Syce2, ENSMUSG00000003812, Adcy7, Chd9, Got2, Tk2, Dus2, Ddx28, Nfat5, Pkd1l3, Adat1,
Wwox, Atmin, Dnaaf1, Hsdl1, Gse1, Map1lc3b, ENSMUSG00000097812, Cyba, Gm45894, Rpl13, Chmp1a, Spata33, Tcf25, 4732419C18Rik, Taf5l, Cog2, Fam89a, Gm45805, Rbm34, Itgb1, Zfp558, Fbxl12, Ubl5, Tyk2, ENSMUSG00000111856,
Matcap2, Vps26b, Ncapd3, Tirap, Sorl1, Usp2, Ift46, Atp5mg, Cep164, Zpr1, Sdhd, Timm8b, Fbxo22, Hmg20a, Peak1, Csk, Clk3, Pkm, Gm5122, Aagab, Iqch, Snapc5, Dpp8, Pdcd7, Csnk1g1,
Trip4, Pigb, Pigbos1, Lrrc1, ENSMUSG00000099094, Cilk1, Ube3d, ENSMUSG00000056418, ENSMUSG00000101209, Slc25a36, Atp2c1, Rpl29, Abhd14b, Parp3, Rrp9, Klhdc8b, Dalrd3, Cdc25a, Dhx30, Klhl18, Susd5, Glb1, Tmppe, Cnot10, Gm33460,
Cx3cr1, Eif1b, D830035M03Rik, Was, Usp9x, Uba1, Wdr44, Slc25a5, Stag2, F8a, Idh3g, Ssr4, ENSMUSG00000015290, Ikbkg, Igbp1, Nono, Pgk1, Chmp1b2, Tent5d, Rpl36a, Gprasp1, Armcx5, Morf4l2, Tbc1d8b, Vcf2,
Apex2, Bclaf3, Mrpl15, Lypla1, Gm37988, Tcea1, Rb1cc1, ENSMUSG00000090031, Rrs1, Vcpip1, Gm39590, Sgk3, Snhg6, Arfgef1, Ncoa2, Terf1, Stau2, Eloc, D030040B21Rik, Ly96, Gdap1, Mcm3, Gm28287, Tmem14a, Kcnq5,
ENSMUSG00000102766, Smap1, Lmbrd1, Prim2, 1700001G17Rik, Zfp451, Mir5103, ENSMUSG00000102336, Imp4, Vma22, Ptpn18, ENSMUSG00000100280, Arhgef4, Smim39, ENSMUSG00000102202, Uggt1, Arid5a, Kansl3, Cnnm4, Cnnm3, Ankrd39, Sema4c, Cox5b, Actr1b, Inpp4a,
Unc50, Coa5, Mgat4a, Gm26805, Lipt1, Mitd1, Rpl31, Tbc1d8, Cnot11, Il18rap, Slc67a2, Mrps9, Gm23126, ENSMUSG00000041878, Tgfbrap1, AI597479, Tpp2, Ercc5, Wdr75, Gm8326, Nabp1, Stat1, Nemp2, Gm37242, Mfsd6,
Hibch, Akap19, Ormdl1, Pms1, Gm28778, Osgepl1, Gm18800, Gm37863, Gtf3c3, Ankrd44, Sf3b1, Hspd1, Hspe1, Plcl1, Satb2, 1700066M21Rik, 4930558J18Rik, Maip1, Tyw5, Sgo2a, Bzw1, Orc2, Gm15834, Ndufb3, Hycc2,
Cflar, Casp8, Gm37760, Stradb, Trak2, Fzd7, Sumo1, Abi2, Raph1, Ino80d, Ino80dos, Eef1b2, Ndufs1, ENSMUSG00000086836, Klf7, Gm28981, Creb1, Mettl21a, Gm28982, Ccnyl1, 2810408I11Rik, Plekhm3, Pikfyve, Idh1, Lancl1,
Ikzf2, Bard1, Atic, ENSMUSG00000093843, Smarcal1, Arpc2, Aamp, Pnkd, Tmbim1, Zfp142, Bcs1l, Rnf25, Stk36, Ttll4, Abcb6, Ankzf1, Atg9a, Glb1l, Stk16, Tuba4a, Gm28294, Chpf, Tmem198, Stk11ip, ENSMUSG00000100562,
Acsl3, Utp14b, Ap1s3, ENSMUSG00000104497, Mrpl44, Dock10, Gm38062, Rhbdd1, ENSMUSG00000097564, Agfg1, ENSMUSG00000093782, Slc16a14, Sp140, Mir8096, Itm2c, Armc9, ENSMUSG00000101328, Cops7b, Dis3l2, Chrnd, Eif4e2, Gigyf2, Inpp5d, Atg16l1, Ugt1a7c,
Hjurp, Glrp1, Agap1, Cops8, Ube2f, Per2, Asb1, Cops9, Otos, Rnpepl1, 5033417F24Rik, Capn10, Farp2, Thap4, Atg4b, Ing5, D2hgdh, Fam174a, Macir, Gm53038, Gin1, Ppip5k2, Pam, 1810006J02Rik, Rnf152,
Gm17634, Relch, Phlpp1, Gm20753, Bcl2, Vps4b, Serpinb12, Tsn, Nifk, Ralb, Gm27184, Tmem185b, Ccdc93, Actr3, Slc35f5, Gm37772, Ubxn4, Mcm6, Eif2d, Ikbke, Gm37954, Srgap2, Ctse, Slc41a1, Rab29,
Elk4, F730311O21Rik, Mdm4, Gm29257, Ppp1r15b, Gm26616, Snrpe, ENSMUSG00000096712, Ppp1r12b, Lgr6, Ptpn7, Ptprv, Timm17a, Csrp1, 9230116N13Rik, Zfp281, Platr23, ENSMUSG00000097113, Ptprc, Gm28556, Nek7, Dennd1b, Gm37045, Zbtb41, Aspm,
Glrx2, Uchl5, Ro60, Gm29170, Rgs2, Rgs18, Ptgs2os2, Ivns1abp, ENSMUSG00000100954, Swt1, Trmt1l, 2810414N06Rik, Edem3, Tsen15, Ncf2, Gm46246, Shcbp1l, Dhx9, Rnasel, C230024C17Rik, Rgsl1, 4930532M18Rik, 4930452N14Rik, Stx6, Acbd6,
Cep350, ENSMUSG00000102833, Tor1aip1, Tor3a, Gm37731, Mrps14, Cacybp, 4933417C20Rik, Zbtb37, Gas5, Gm26224, Snord47, Gm25789, Klhl20, Prdx6, Suco, Mettl13, Vamp4, Gorab, Kifap3, Scyl3, Gm16587, Ccdc181, Nme7, Blzf1,
1700029M03Rik, Tiprl, Pou2f1, Gm26665, Tada1, Pogk, Fam78b, Gm16701, Aldh9a1, Nuf2, Uap1, Gm37748, Uhmk1, 4930500M09Rik, Gm6345, Sh2d1b1, Olfml2b, Atf6, Dusp12, Gm26620, Gm10522, Fcgr2b, Fcgr4, Fcgr3, ENSMUSG00000099119,
Cfap126, Mpz, Sdhc, Tomm40l, Ufc1, Arhgap30, Usf1, Alyref2, ENSMUSG00000091993, ENSMUSG00000094668, Cd48, ENSMUSG00000103083, Ncstn, Copa, Pea15a, Pigm, Or10aa1, Exo1, Cox20, ENSMUSG00000086350, Gm24919, Drc8, Smyd3, Tfb2m, Cnst,
Ahctf1, ENSMUSG00000073486, Psen2, Gm31728, Itpkb, Acbd3, Gm38293, Nvl, Cnih4, Wdr26, Cnih3, ENSMUSG00000102276, ENSMUSG00000089429, Lbr, Gm5533, Degs1, Fbxo28, Capn2, Tlr5, Disp1, Aida, Brox, Mia3, Taf1a, Gm37800,
Rab3gap2, Rrp15, ENSMUSG00000097784, Gpatch2, Cenpf, Prox1, Prox1os, Rps6kc1, Angel2, Flvcr1, ENSMUSG00000097845, Tatdn3, Nsl1, Gm38161, Atf3, Ppp2r5a, Ints7, Dtl, Lpgat1, ENSMUSG00000097416, ENSMUSG00000094131, Hhat, A130010J15Rik, Traf3ip3, Hsd11b1,
Gm32250, Cr1l, Zbtb2, Rmnd1, Esr1, Ulbp1, Lrp11, Nup43, Lats1, Katna1, Tab2, 4930598N05Rik, Stx11, Ltv1, ENSMUSG00000019865, Vta1, Abracl, Ccdc28a, ENSMUSG00000096977, Tnfaip3, Pex7, Map7, Bclaf1, ENSMUSG00000069713, Mtfr2,
Rps2-ps3, Ahi1, Aldh8a1, Sgk1, ENSMUSG00000097705, ENSMUSG00000097012, Tbpl1, LOC139637970, Rps12, Gm23130, Gm40614, Med23, Mir6905, Arhgap18, Cenpw, Trmt11, Ncoa7, Gm47704, Tspyl1, Slc60a2b, ENSMUSG00000097890, Slc60a2a, Rpf2, ENSMUSG00000065870, Snord3a,
Cdk19, Fig4, Ak9, Zbtb24, Cd164, Snx3, Ostm1, Scml4, ENSMUSG00000111171, Gm47927, Qrsl1, Rtn4ip1, Atg5, ENSMUSG00000112766, ENSMUSG00000112878, Gopc, Gm47580, Man1a, Gm16998, Tbc1d32, Serinc1, Gcc2, Ccdc138, Septin10, Sowahc,
Mcu, ENSMUSG00000071280, Anapc16, Ascc1, Vsir, Unc5b, Prf1, Sar1a, ENSMUSG00000112581, Kifbp, ENSMUSG00000105203, Ddx21, Gm47257, Ddx50, Slc25a16, ENSMUSG00000088674, Herc4, Gm31763, Tfam, Zwint, Rab36, Mif, Zfp280b, Prmt2, Pcnt,
Mcm3ap, Ybey, Slc19a1, Pofut2, Gm10941, Slx9, Itgb2, Ube2g2, Lrrc3, Trpm2, Cfap410, Dnmt3l, Icosl, Pwp2, Trappc10, ENSMUSG00000112433, Agpat3, Gm47992, ENSMUSG00000112641, Tpgs1, Cdc34, Hcn2, Polrmt, Rnf126, Ptbp1,
E130317F20Rik, Prtn3, Elane, Kiss1r, R3hdm4, Cnn2, Stk11, Midn, Fam174c, Ndufs7, Gamt, Dazap1, 2310011J03Rik, Uqcr11, Tcf3, Gm29093, Adat3, Scamp4, Mob3a, Izumo4, Ap3d1, Dot1l, Sf3a2, Plekhj1, Sppl2b,
Lsm7, Timm13, Gng7, Sgta, Map2k2, Dapk3, ENSMUSG00000053603, Matk, Apba3, Mrpl54, Pip5k1c, Hmg20b, Dohh, Smim24, Ncln, S1pr4, Gna15, BC025920, Sirt6, Gm10778, Zfp873, AU041133, ENSMUSG00000112110, Zfp938, Gm4924,
Tdg, Nfyb, 1700028I16Rik, Gm4799, Nopchap1, Washc4, Appl2, ENSMUSG00000111514, Tcp11l2, Ric8b, Mterf2, Gm38575, Prdm4, Rtcb, Fbxo7, ENSMUSG00000097692, Syn3, 1810014B01Rik, Hsp90b1, Ttc41, ENSMUSG00000092686, ENSMUSG00000054027, Nup37, Parpbp, Dram1,
Gnptab, Arl1, Gm4925, Scyl2, 1500026H17Rik, Nedd1, Cfap54, Gm32468, Gm17745, Usp44, Metap2, Gm18391, Nr2c1, Ndufa12, Cep83, Cep83os, Plxnc1, ENSMUSG00000089146, Cradd, Socs2, 5730420D15Rik, Ube2n, Gm47667, Gm47708, Gm47719,
Gm47718, Eea1, ENSMUSG00000094523, Btg1, Atp2b1, Poc1b, Gm34574, Gm34921, Cep290, Tmtc3, Rlig1, Gm19233, Ccdc59, Mettl25, Ppp1r12a, E2f7, Gm48851, Bbs10, Krr1, Glipr1, Atxn7l3b, ENSMUSG00000097185, Rab21, ENSMUSG00000112301, Cnot2,
Gm31593, Cct2, Frs2, Yeats4, Gm48772, Lyz2, Cpsf6, Nup107, Rap1b, ENSMUSG00000112402, Helb, Irak3, Tmbim4, Llph, Hmga2, Lemd3, Wif1, ENSMUSG00000112539, Tbk1, Kics2, Rxylt1, Sros1, Ppm1h, Mir8104, Mon2,
Slc16a7, Atp23, Ctdsp2, Tspan31, A730063M14Rik, B4galnt1, F420014N23Rik, Mars1, Arhgap9, R3hdm2, Stat6, ENSMUSG00000040195, ENSMUSG00000087163, Hsd17b6, Naca, Spryd4, Il23a, Pan2, Cnpy2, Ankrd52, ENSMUSG00000088393, Nabp2, Rnf41, Myl6, Myl6b,
Zc3h10, Rpl41, Erbb3, Rps26, Rab5b, Cdk2, Pym1, Cd63, Rnf185, 8430429K09Rik, Osbp2, 4921536K21Rik, Dusp18, Slc35e4, Sf3a1, Ccdc157, Ascc2, Nf2, Nefh, Ap1b1, Ccdc117, Urgcp, Ube2d-ps, Polm, Pold2,
Gck, Ykt6, Nudcd3, A730071L15Rik, Ddx56, Tmed4, Zmiz2, Ppia, ENSMUSG00000086839, Myo1g, Ccm2, Gm24000, Tbrg4, Tns3, Upp1, Abca13, Zpbp, Ikzf1, ENSMUSG00000085652, Sec61g, Ppp3r1, C1d, Etaa1, ENSMUSG00000086468, Actr2,
Aftph, Tmem17, Sanbr, Rel, ENSMUSG00000065889, Cfap36, Prorsd1, ENSMUSG00000085165, Mtif2, Eml6, Acyp2, Psme4, Stc2, Gm12107, Mpg, Ubtd2, Fbxw11, Spdl1, Mat2b, Ccng1, Gm12148, Pwwp2a, Ttc1, Ublcp1, Clint1,
Lsm11, Thg1l, Cyfip2, Rack1, Gm25296, Trim41, Gm16170, Zfp62, Tbc1d9b, Gm12195, Canx, Hnrnph1, Rufy1, Nhp2, Rmnd5b, Trappc2b, Sec24a, Cdkl3, Ppp2ca, ENSMUSG00000093006, Vdac1, Hspa4, Uqcrq, Septin8, Rad50,
Rapgef6, Lyrm7, Hint1, Tnip1, Slc36a3os, Slc36a1, Atox1, Mfap3, Fam114a2, Galnt10, Sap30l, 2010001A14Rik, 4930438A08Rik, Sh3bp5l, Gm12258, 2810021J22Rik, Iba57, 2310033P09Rik, ENSMUSG00000072898, Arf1, Zkscan17, 4933439C10Rik, Nlrp3, Cops3, Nt5m,
Srebf1, Tom1l2, Drc3, Drg2, Alkbh5, Top3a, Smcr8, Dhrs7b, Natd1, ENSMUSG00000082032, Grap, Sack1g, Specc1, Adora2b, Snord49b, Snord49a, 2410006H16Rik, Cox10, ENSMUSG00000087497, Map2k4, Adprm, Sco1, ENSMUSG00000087058, Gas7, Stx8,
Cfap52, Ndel1, Slc25a35, Borcs6, ENSMUSG00000072809, Tmem107, Snord118, 9130213A22Rik, Cntrob, Trappc1, Chd3, Cyb5d1, Naa38, Kdm6b, Cd68, Tnfsf13, Zbtb4, Acap1, 2810408A11Rik, Neurl4, Eif5a, Ybx2, Ctdnep1, Elp5, ENSMUSG00000105100,
Phf23, Dvl2, Mgl2, Gm12311, Clec10a, Slc16a13, Bacc1, Gm21988, Rnasek, Arrb2, 4930544D05Rik, Slc25a11, Rnf167, Pfn1, Spag7, Camta2, Zfp3, Rabep1, Rpain, C1qbp, Nlrp1a, 9230020A06Rik, Med31, 4930563E22Rik, Mybbp1a,
Spns3, Ube2g1, Ankfy1, Zzef1, Cyb5d2, Haspin, Cluh, Mnt, Tsr1, Sgsm2, Hic1, Mir132, Mir212, 1700016P03Rik, Ovca2, Prpf8, Myo1c, Ywhae, Liat1, Vps53, Dbil5, Gemin4, Gm12341, Nsrp1, Ssh2,
Git1, Taok1, Myo18a, Fam222b, Traf4, Nek8, Supt6, Sdf2, Pigs, Unc119, Slc13a2, Sarm1, Poldip2, Vma12, Ift20, Tnfaip1, Nlk, Lyrm9, Lgals9, ENSMUSG00000085941, Wsb1, Nf1, Evi2b, ENSMUSG00000070354, Evi2a,
Rab11fip4os1, Rab11fip4os2, ENSMUSG00000084969, Utp6, Crlf3, Atad5, Tefm, Rhbdl3, Zfp207, Psmd11, C030013C21Rik, Cct6b, Zfp830, Rffl, Rad51d, Slfn10, Gm48467, Slfn4, Slfn3, ENSMUSG00000083161, Slfnlnc, AA465934, Pex12, Ap2b1, Ccl6,
Ccl3, Ddx52, Synrg, Aatf, Mrm1, Dhrs11, 4930502E09Rik, Myo19, Pigw, Usp32, Bcas3, 2610027K06Rik, Brip1, Brip1os, Ints2, Med13, Vmp1, Ptrh2, Cltc, Dhx40, Smg8, Ska2, Prr11, Ppm1e, ENSMUSG00000095969,
ENSMUSG00000096205, ENSMUSG00000098943, ENSMUSG00000105025, Mtmr4, Rnf43, Supt4a, ENSMUSG00000084796, Mks1, Dynll2, Srsf1, Gm11508, Msi2, C030037D09Rik, Trim25, Mmd, Hlf, Nme2, Spag9, Rsad1, Lrrc59, Mrpl27, Eme1, Dlx4, Kat7, Gm11520,
Slc35b1, Gm29477, Spop, Phb1, ENSMUSG00000085578, 4833417C18Rik, Gm11534, Snf8, Ube2z, ENSMUSG00000099107, ENSMUSG00000099133, Hoxb4, Gm11537, Snx11, Pnpo, Sp2, Gm11532, Mrpl10, Lrrc46, Tbkbp1, Mrpl45, Socs7, Srcin1, Epop, ENSMUSG00000085586,
ENSMUSG00000093004, Pip4k2b, Mir8102, Cwc25, Snora21, Rpl23, Lasp1, B230217C12Rik, Rpl19, Med1, Cdk12, Pgap3, Mien1, Gm12352, Ormdl3, Psmd3, ENSMUSG00000085955, Gm22059, Med24, Gm12359, Casc3, Wipf2, Cdc6, Rara, Top2a,
Smarce1, Krt10, Krt23, Odad4, Cnp, Dnajc7, Nkiras2, Hspb9, Ghdc, Stat5b, Stat5a, Mlx, Psmc3ip, Psme3, Rundc1, Gm27029, Ptges3l, Vat1, Tmem106a, ENSMUSG00000065820, Rdm1, ENSMUSG00000065767, ENSMUSG00000065944, Arl4d, Etv4,
4930417O22Rik, Tmem101, Lsm12, G6pc3, Hrob, Tmub2, Ubtf, Gpatch8, Eftud2, Dnaaf19, Hexim2, Fmnl1, Map3k14, ENSMUSG00000078635, Arhgap27, Arhgap27os3, ENSMUSG00000085733, Plekhm1, Gosr2, C130046K22Rik, Arf2, Sppl2c, Mapt, ENSMUSG00000106014, Kansl1,
Cdc27, Myl4, Taco1, ENSMUSG00000085255, Map3k3, Limd2, ENSMUSG00000075480, Strada, Ftsj3, Psmc5, Smarcd2, Snord104, Gm22711, ENSMUSG00000105884, Pecam1, Milr1, Polg2, Cep95, Ddx5, Kpna2, 1810010H24Rik, Bptf, Gm11714, Psmd12, Cep112,
Gna13, Gm11696, Amz2, Arsg, Slc16a6, ENSMUSG00000086733, Prkar1a, Gm11683, Kcnj2, 4732490B19Rik, Slc39a11, Mtnap1, Vcf1, Cdc42ep4, ENSMUSG00000085844, Ttyh2, Cd300ld, Cd300c2, Cd300lf, Rab37, Nherf1, Fdxr, Mrpl58, Kctd2, Atp5pd,
Armc7, Nt5c, Mif4gd, Slc25a19, Grb2, Caskin2, Llgl2, Recql5, Sap30bp, Unc13d, Trim65, Exoc7, Rnf157, Sphk1, Snhg16, Snord1c, Jmjd6, Mettl23, Mfsd11, Srsf2, Snhg20, ENSMUSG00000088529, Mir6516, Tmc8, Syngr2,
Gm20708, Afmid, Tk1, Pgs1, Usp36, Cant1, Cbx8, Eif4a3, Sgsh, Slc26a11, Mir1932, Endov, A930037H05Rik, Chmp6, Aatk, Slc38a10, ENSMUSG00000085636, 0610009L18Rik, Actg1, Mir6935, Faap100, Oxld1, Ccdc137, Hgs, Arl16,
Mrpl12, Mcrip1, P4hb, Arhgdia, ENSMUSG00000102881, Alyref, Anapc11, Sirt7, Mir6936, Aspscr1, Lrrc45, Rac3, Gps1, Rfng, Dus1l, Fasn, Slc16a3, Csnk1d, Cybc1, Tbcd, Qtgal, Rab10os, Dtnb, Dnmt3a, Cenpo,
Ptrhd1, Itsn2, Gm3625, Sf3b6, Fkbp1b, Ubxn2a, Wdr35, Msgn1, Smc6, Gen1, Ddx1, E2f6, Nol10, ENSMUSG00000114024, Hpcal1, Asap2, Cpsf3, ENSMUSG00000062352, Adam17, Gm49586, Ywhaq, Gm4419, Taf1b, ENSMUSG00000113669, Cmpk2,
Rps7, Rnaseh1, Adi1, Trappc12, Cbll1, Bcap29, Hbp1, 5430401H09Rik, Pik3cg, Ccdc71l, Sypl1, 4933406C10Rik, Atxn7l1, Prps1l1, Etv1, Ifrd1, Gm7008, Mir1938, Immp2l, Dnajb9, Mir5627, Pnpla8, Gm47096, G2e3, Scfd1,
Strn3, Hectd1, Nubpl, ENSMUSG00000064663, 1700031P21Rik, ENSMUSG00000096349, Mettl28, Srp54a, Psma6, Nfkbia, Mipol1, Prps1l3, Gm22973, Trappc6b, Gm527, Klhl28, Togaram1, Prpf39, Fancm, Gm47870, Mgat2, Rpl36al, 9330151L19Rik, Gm49383, Klhdc1,
Klhdc2, Arf6, ENSMUSG00000052673, 5830428M24Rik, Vcpkmt, Sos2, Nin, Pygl, Gm48747, Tmx1, Psma3, Arid4a, 3110056K07Rik, Timm9, 2700049A03Rik, Jkamp, L3hypdh, Ppm1a, Trmt5, Slc38a6, Gm33929, Prkch, Rhoj, Wdr89, Zbtb1,
Zbtb25, Plekhg3, Mir5135, Fut8, ENSMUSG00000112150, Atp6v1d, Eif2s1, Pigh, Rdh12, ENSMUSG00000112545, Dcaf5, Exd2, Erh, Slc39a9, Cox16, S2bpcox16, Synj2bp, Gm17191, ENSMUSG00000091947, Med6, Pcnx1, Sipa1l1, Psen1, Papln, Numb,
Gm47943, Mideas, Zfp410, Gm47484, Rnf113a2, Aldh6a1, Lin52, Syndig1l, Isca2, Npc2, Fcf1, Arel1, Dlst, Eif2b2, Mlh3, Zc2hc1c, Acyp1, Nek9, Fos, Ift43, Irf2bpl, Tmed8, Samd15, Ahsa1, Vipas39,
ENSMUSG00000106561, Sptlc2, Slirp, ENSMUSG00000079036, Adck1, Gm5655, ENSMUSG00000086689, Gpr65, Ptpn21, Foxn3, Psmc1, Nrde2, Gm10433, Gm48296, Dglucy, Gm20702, Trip11, ENSMUSG00000093579, Rin3, Ubr7, Gm20604, Gon7, Gm28051, Otub2, Ddx24,
Ppp4r4, Serpina3f, Serpina3g, Gm47650, Glrx5, ENSMUSG00000088789, ENSMUSG00000113722, Atg2b, Gskip, Papola, Vrk1, Yy1, Gm34220, Wars1, Wdr25, Zfp839, Tecpr2, Cinp, Gm48405, Rcor1, Traf3, Eif5, Gm48248, Mark3, 2810029C07Rik,
Trmt61a, Coa8, Bag5, Klc1, Tmem179, Akt1, ENSMUSG00000103898, Cep170b, Pld4, Gpr132, Jag2, ENSMUSG00000097476, Btbd6, Brf1, 9230104M06Rik, Tex22, Ighj4, Ighv14-2, Ighv14-3, ENSMUSG00000102301, ENSMUSG00000102524, ENSMUSG00000105438, Ighv1-5, ENSMUSG00000098357, ENSMUSG00000076688,
Ighv8-4, Ighv8-6, Ighv1-56, Ighv8-7, Ighv1-58, Ighv1-62-2, Ighv8-9, ENSMUSG00000106325, ENSMUSG00000106601, Ighv8-13, ENSMUSG00000106599, ENSMUSG00000091087, ENSMUSG00000096020, ENSMUSG00000094075, Ighv1-82, Ighv1-84, ENSMUSG00000096150, ENSMUSG00000101814, Gm5441, Gdi2, Tasor2, Akr1c13, ENSMUSG00000053499, Pfkp, Wdr37,
Gm48374, Gtpbp4, Larp4b, Chrm3, Lyst, B3galnt2, Tbce, Ggps1, Psma2, Mrpl32, Inhba, Mplkip, Sugct, Cdk13, Rala, ENSMUSG00000113528, Yae1d1, Gm48778, Vps41, Gm7614, Aoah, Zscan12, Zkscan3, Pgbd1, ENSMUSG00000085788,
Zkscan4, ENSMUSG00000082396, Zkscan8, H3c10, ENSMUSG00000105014, H4c12, H2ac15, H2bc15, ENSMUSG00000105580, Prss16, Gm11292, H2bc12, H2ac12, ENSMUSG00000104608, H4c9, Zfp322a, C230035I16Rik, ENSMUSG00000104750, H4c8, Gm11335, H3c7, H3c6, H2bc8, H2ac8, ENSMUSG00000104771,
H4c4, H1f4, H2bc4, H2ac6, H4c3, ENSMUSG00000085603, Gmnn, Acot13, Tdp2, Exoc2, ENSMUSG00000056257, Wrnip1, Prpf4b, ENSMUSG00000113170, Cdyl, F13a1, Gm29458, Gm47732, ENSMUSG00000114665, ENSMUSG00000114732, Riok1, Cage1, Eef1e1, Slc35b3, ENSMUSG00000096932,
Gcnt2, Tmem14c, Mak, Elovl2, Nedd9, ENSMUSG00000114585, Gm10790, Nol7, Ranbp9, Gm34084, Gmpr, Fam8a1, Nup153, Tpmt, Kdm1b, Dek, ENSMUSG00000114681, ENSMUSG00000097375, Gm37238, Fgd3, Ippk, Cenpp, Nol8, Fbxw17, Gm32834,
Cks2, Secisbp2, Syk, Sptlc1, Sfxn1, Thoc3, Higd2a, Nop16, Cltb, Faf2, Hk3, Rab24, Lman2, Rgs14, Grk6, Dok3, Ddx46, B230219D22Rik, Macroh2a1, Fbxl21, ENSMUSG00000098328, Hnrnpa0, Idnk, Gm48295, Ubqln1,
Qng1, Hnrnpk, Rmi1, Gm47918, ENSMUSG00000021557, ENSMUSG00000114526, Naa35, Golm1, 4930528D03Rik, Isca1, ENSMUSG00000089875, Gm48384, Ctla2b, Gm49392, Fbp2, Gm47602, Ercc6l2, Ptdss1, Mterf3, Zfp708, Zfp759, Rsl1, Zfp458, Zfp595, Zfp429
